Epilepsy telangiectasia
Homo sapiens, Enrichr library Rare Diseases AutoRIF Gene Lists

Set type: genes associated with a disease
Resource: https://amp.pharm.mssm.edu/geneshot/

Genes (18):
ACTR2, ATM, BRAT1, BRCA1, C2, DOCK6, FZD4, MAL, NAV1, NDP, RAC1, RASA1, SCN1A, SMAD4, SPTAN1, STXBP1, TOR1A, WASF1
